Gene list: hypohidrosis or hyperhidrosis
Species: Homo sapiens
Database: Harmonizome dataset HPO Gene-Disease Associations
Link: http://compbio.charite.de/hpoweb/showterm?id=HP:0007550
Set type: phenotype
Association: gene-phenotype associations by mapping disease genes to disease phenotypes
Measurement: association by data aggregation

Genes (130):
ABCA12, AGPAT2, AIP, ALOX12B, ALOXE3, ARX, ASCL1, BCL2, BCL6, BDNF, BIRC3, BLM, BSCL2, CAV1, CERS3, CLCF1, COG6, COL11A1, COL17A1, COL6A1, COL6A2, COL6A3, CRLF1, CTC1, CTNS,
CUL4B, DDC, DKC1, DSG1, DST, EDA, EDA2R, EDAR, EDARADD, EDN3, ELOVL4, ELP1, FAM111B, FGFR1, FGFR3, FOS, FOXP1, FUCA1, GDNF, GHR, GJB2, GJB6, GLA, GMPPA, HESX1,
HEXB, HINT1, HLA-B, HLA-DRB1, HMBS, HPGD, IGHMBP2, IKBKG, IL12B, ITGB4, JAK2, JUP, KCTD1, KIF1A, KIF1B, KRT1, KRT14, KRT16, KRT17, KRT5, KRT6A, KRT6B, KRT9, LAMA3, LAMB3,
LAMC2, LIFR, LMNB1, MALT1, MBTPS2, MLX, MPL, MVK, NECTIN1, NFKBIA, NHP2, NIPAL4, NLRP3, NOP10, OTX2, PHOX2B, PNPLA1, PRNP, PROKR2, PSMB8, PTPN22, RET, RETREG1, ROGDI, RTEL1,
SCN11A, SCN9A, SDHB, SDHC, SDHD, SERPINB7, SHANK3, SLCO2A1, SLURP1, SOX10, SOX2, SOX3, ST14, STS, SUCLG1, TAT, TBX3, TERC, TERT, TGM1, THPO, TINF2, TP63, TRAF6, TRPV3,
USB1, VHL, WNK1, WNT10A, WRAP53
